positive regulation of cAMP-dependent protein kinase activity (GO:2000481)
Mus musculus, miEAA, GO Annotations indirect mature

microRNAs (14):
mmu-miR-138-5p, mmu-miR-146b-5p, mmu-miR-195a-5p, mmu-miR-199a-5p, mmu-miR-200a-3p, mmu-miR-204-5p, mmu-miR-217-5p, mmu-miR-22-3p, mmu-miR-29b-3p, mmu-miR-340-5p, mmu-miR-34a-5p, mmu-miR-34b-5p, mmu-miR-7b-5p, mmu-miR-9-5p
